carbohydrate derivative biosynthetic process
Danio rerio, Gene Ontology annotations

The chemical reactions and pathways resulting in the formation of carbohydrate derivative.

Identifier: GO:1901137
Synonyms: carbohydrate derivative anabolism; carbohydrate derivative biosynthesis; carbohydrate derivative formation; carbohydrate derivative synthesis
Parent terms: is a biosynthetic process; is a carbohydrate derivative metabolic process
Child terms with annotated genes: aminoglycan biosynthetic process (16); dolichol-linked oligosaccharide biosynthetic process (7); glycoprotein biosynthetic process (167); nucleotide-sugar biosynthetic process (11); glycolipid biosynthetic process (27); glyceraldehyde-3-phosphate biosynthetic process (2); glycerol-3-phosphate biosynthetic process (2); amino sugar biosynthetic process (5); deoxyribose phosphate biosynthetic process (8); ribose phosphate biosynthetic process (79); glycosyl compound biosynthetic process (10)
Aspect: biological process
Evidence codes: IEA electronic annotation

Genes annotated directly: involved in, IEA (5):
- gfpt1 (glutamine--fructose-6-phosphate transaminase 1)
- si:ch211-243j20.2 (si:ch211-243j20.2)
- st3gal1 (ST3 beta-galactoside alpha-2,3-sialyltransferase 1)
- uckl1a (uridine-cytidine kinase 1-like 1a)
- uckl1b (uridine-cytidine kinase 1-like 1b)

Further genes annotated to more specific terms (297):
ada, ada2a, adcy1b, adcy2a, adcy2b, adcy3a, adcy3b, adcy5, adcy6a, adcy6b, adcy7, adcy9a, adsl, adss1, adss2, adss2l, ak1, ak2, ak3, ak9, alg10, alg11, alg2, alg6, alg9,
alk, ampd2a, ampd2b, ampd3a, atp5f1c, atp5f1e, atp5mf, b3galnt2, b3galt10.2, b3galt1a, b3galt4, b3gat1a, b3gat3, b3gnt2a, b3gnt2b, b3gnt2l, b3gnt3.1, b3gnt3.2, b3gnt3.3, b3gnt5a, b3gnt5b, b3gnt9, b4galnt1b, b4galt2, b4galt3,
b4galt4, b4galt5, b4galt7, b4gat1, c1galt1a, c1galt1c1, cad, cant1b, ccdc18, cdaa, cdadc1, chpf2, chpfa, chpfb, chs1, chs3, chs4, chst10, chst11, chst12a, chst12b.3, chst12b.4, chst12b.5, chst13, chst3a,
chst7, cmpk1, cmpk2, crppa, csgalnact1a, csgalnact2, ctps1a, ctps1b, dck, ddost, dguok, dnph1, dpm3, dtymk, engase, entpd5a, ext1a, ext1b, ext1c, ext2, extl3, fam20b, fcsk, fpgt, ft1,
ft2, fut7, fut8a, fut8b, fut9b.1, fut9b.2, fut9b.3, fut9b.5, fut9b.6, gal3st1a, gal3st1b, gal3st2, gal3st3, gal3st4, galnt1, galnt10, galnt11, galnt12, galnt13, galnt14, galnt16, galnt17, galnt18b, galnt2, galnt3,
galnt7, galnt8a.1, galnt8b.1, galnt8b.2, galnt9, galntl6, ganaba, ganabb, ganc, gba1, gc2, gfus.3, gk5, glceb, gmds, gmppaa, gmppab, gmppb, gmps, gnptab, gucy1a2, gucy1b2, gucy2ca, gucy2cb, gucy2d,
gucy2f, gucy2g, guk1a, gxylt1a, gxylt1b, has1, has3, hs2st1b, hs3st1, hs3st1l1, hs6st1a, hs6st1b, hs6st2, hs6st3a, hs6st3b, im:7160088, impdh1a, impdh1b, impdh2, large1, large2, magt1, man2a1, man2a2, mapda,
mgat1a, mgat1b, mgat4b, mppe1, mrpl24, mt-atp8, ndst1a, ndst1b, ndst2a, nme2a, nme2b.1, nme3, nme4, nme5, nme6, nme7, nme9, nppa, nppb, nppc, npr1a, npr1b, npr2, nus1, ogt.2,
ost4, ostc, paics, papss2b, pfas, pgap2, pgap3, piga, pigb, pigg, pigl, pigm, pign, pigo, pigp, pigv, pigw, pigx, pmm1, pofut1, pofut3, pofut4, poglut2, pomgnt1, pomgnt2,
pomk, pomt1, pomt2, prkcsh, prtfdc1a, pxylp1, rfk, rft1, rpn2, rrm1, rxylt1, si:cabz01112025.1, si:ch1073-440p11.2, si:ch211-132f19.7, si:ch211-140m22.7, si:ch73-91k6.2, si:dkey-160o24.3, si:dkey-175m17.6, si:dkey-199f5.8, si:dkey-206f10.1, si:dkey-21c1.4, si:dkey-22n8.3, si:dkey-261j15.2, si:dkey-37g12.1, slc25a35,
slc30a5, srd5a3, st3gal1l, st3gal2, st3gal3a, st3gal3b, st6gal1, st6gal2a, st6galnac, st6galnac1.1, st6galnac2, st6galnac5a, st6galnac5b, st6galnac6, st8sia1, st8sia5, st8sia6, st8sia7.1, st8sia7.2, stt3b, tgds, tk2, tmtc1, tmtc3, tmtc4,
tpi1a, tpi1b, trappc11, tyw1, tyw2, tyw3, tyw5, uap1, uap1l1, uck1, uck2a, uck2b, uggt1, uggt2, umps, upp1, uxs1, xxylt1, xylt2, zgc:101663, zgc:92907, zmp:0000001132
